negative regulation of RNA catabolic process
Schizosaccharomyces pombe, Gene Ontology annotations

Any process that stops, prevents or reduces the frequency, rate or extent of RNA catabolic process.

Identifier: GO:1902369
Synonyms: down regulation of RNA breakdown; down regulation of RNA catabolic process; down regulation of RNA catabolism; down regulation of RNA degradation; down-regulation of RNA breakdown; down-regulation of RNA catabolic process
Parent terms: is a negative regulation of catabolic process; is a negative regulation of RNA metabolic process
Regulates: negatively regulates RNA catabolic process
Child terms with annotated genes: RNA stabilization (6); negative regulation of mRNA catabolic process (9)
Aspect: biological process
Evidence codes: IBA biological aspect of ancestor

Genes annotated directly (1):
- nrl1 (NRDE-2 family protein): involved in, IBA

Further genes annotated to more specific terms (10):
atp25, cid1, cid13, crp79, csx1, ksg1, mot2, pof8, rnc1, sck1
